Relations of Homo sapiens EMC6 in MSigDB transcription factor motif sets, through Pathway Commons

EMC6 has its expression controlled by LEF1; PAX4; PAX6; POU6F1; SP1; SPI1; TBP; YY1.